Organism: Rattus norvegicus
Source: miEAA, miRWalk Diseases mature

microRNAs (2):
rno-miR-21-5p, rno-miR-384-5p

microRNA set: Myocardial Ischemia
